Organism: Homo sapiens
Source: TFLink, small- and large-scale evidence (part 3 of 4)

Targets, continued:
MOV10L1, MPC1, MPC1L, MPC2, MPDU1, MPDZ, MPHOSPH10, MPHOSPH6, MPHOSPH8, MPHOSPH9, MPI, MPIG6B, MPLKIP, MPND, MPO, MPP2, MPP3, MPP7, MPPE1, MPPED2, MPV17, MPV17L2, MPZ, MPZL1, MPZL2,
MPZL3, MR1, MRAS, MRC2, MRE11, MREG, MRFAP1, MRFAP1L1, MRLN, MRM1, MRM3, MRNIP, MRO, MROH1, MROH2A, MROH2B, MROH6, MROH7, MROH8, MRPL1, MRPL10, MRPL11, MRPL13, MRPL15, MRPL16,
MRPL17, MRPL19, MRPL20, MRPL21, MRPL24, MRPL27, MRPL3, MRPL30, MRPL32, MRPL33, MRPL34, MRPL36, MRPL37, MRPL38, MRPL39, MRPL4, MRPL40, MRPL42, MRPL43, MRPL44, MRPL46, MRPL47, MRPL48, MRPL49, MRPL50,
MRPL51, MRPL53, MRPL54, MRPL55, MRPL57, MRPL58, MRPL9, MRPS11, MRPS12, MRPS14, MRPS15, MRPS16, MRPS17, MRPS18A, MRPS18B, MRPS18C, MRPS2, MRPS21, MRPS22, MRPS23, MRPS24, MRPS25, MRPS27, MRPS28, MRPS30,
MRPS31, MRPS33, MRPS34, MRPS35, MRPS5, MRPS6, MRPS7, MRPS9, MRRF, MRS2, MRTFA, MRTFB, MRTO4, MS4A1, MS4A13, MS4A14, MS4A15, MS4A18, MS4A3, MS4A6E, MS4A7, MSANTD1, MSANTD2, MSC, MSH2,
MSH3, MSH4, MSH5, MSH6, MSI1, MSI2, MSL1, MSL2, MSL3, MSLN, MSMO1, MSMP, MSR1, MSRA, MSRB2, MSRB3, MSS51, MSTO1, MT-ATP6, MT-ATP8, MT-CO3, MT-ND1, MT-ND2, MT-ND3, MT-ND5,
MT-ND6, MT1A, MT1E, MT1HL1, MT1M, MT1X, MTA1, MTA2, MTA3, MTAP, MTARC1, MTARC2, MTBP, MTCH1, MTCL1, MTCL3, MTDH, MTERF1, MTERF2, MTERF3, MTERF4, MTF1, MTF2, MTFP1, MTFR1L,
MTG2, MTHFD1, MTHFD2, MTHFD2L, MTHFR, MTHFS, MTHFSD, MTIF2, MTIF3, MTLN, MTM1, MTMR10, MTMR11, MTMR12, MTMR2, MTMR3, MTMR4, MTMR7, MTMR9, MTNAP1, MTNR1A, MTNR1B, MTO1, MTOR, MTPAP,
MTPN, MTR, MTREX, MTRF1, MTRF1L, MTRFR, MTRR, MTSS1, MTSS2, MTTP, MTUS1, MTX1, MUC1, MUC12, MUC16, MUC20, MUC3A, MUC5B, MUC6, MUCL3, MUL1, MUS81, MUSK, MVB12A, MVB12B,
MVK, MVP, MX1, MX2, MXD1, MXD3, MXD4, MXI1, MXRA7, MXRA8, MYADM, MYADML2, MYB, MYBBP1A, MYBL1, MYBPC1, MYBPH, MYC, MYCBP, MYCBP2, MYCBPAP, MYCL, MYD88, MYDGF, MYEF2,
MYEOV, MYG1, MYH1, MYH10, MYH2, MYH3, MYH9, MYL12A, MYL12B, MYL2, MYL5, MYL6, MYL6B, MYL7, MYL9, MYLIP, MYLK, MYLK3, MYMK, MYNN, MYO10, MYO15A, MYO15B, MYO16, MYO18A,
MYO18B, MYO19, MYO1B, MYO1C, MYO1D, MYO1E, MYO1F, MYO1H, MYO3A, MYO5A, MYO5B, MYO5C, MYO6, MYO7A, MYO7B, MYO9A, MYO9B, MYOCD, MYOF, MYOM1, MYOM2, MYOM3, MYOT, MYOZ3, MYPN,
MYPOP, MYRF, MYRIP, MYSM1, MYT1L, MYZAP, MZB1, MZF1, MZT1, MZT2A, MZT2B, N4BP1, N4BP2, NAA10, NAA15, NAA20, NAA25, NAA30, NAA35, NAA38, NAA40, NAA50, NAA60, NAA80, NAAA,
NAALAD2, NAALADL1, NAB1, NAB2, NABP1, NABP2, NACA, NACA2, NACAD, NACC1, NACC2, NADK, NADK2, NADSYN1, NAE1, NAGA, NAGK, NAGLU, NAGPA, NAGS, NAIF1, NAIP, NALF2, NAMPT, NANOGP8,
NANOS1, NANOS3, NANP, NANS, NAP1L1, NAP1L4, NAPA, NAPEPLD, NAPG, NARF, NARS2, NAT10, NAT14, NATD1, NAV1, NAV2, NAV3, NAXD, NBAS, NBEA, NBEAL1, NBEAL2, NBL1, NBN, NBPF1,
NBPF11, NBPF12, NBPF14, NBPF15, NBPF19, NBPF20, NBPF3, NBPF9, NBR1, NCALD, NCAM1, NCAPD2, NCAPD3, NCAPG, NCAPG2, NCAPH, NCAPH2, NCBP1, NCBP2, NCBP2AS2, NCBP3, NCDN, NCF2, NCF4, NCK1,
NCK2, NCKAP1, NCKAP1L, NCKAP5L, NCKIPSD, NCLN, NCOA1, NCOA2, NCOA3, NCOA4, NCOA5, NCOA6, NCOA7, NCOR1, NCOR2, NCR1, NCR3LG1, NCS1, NCSTN, NDC1, NDC80, NDE1, NDEL1, NDFIP1, NDOR1,
NDRG1, NDRG2, NDRG4, NDST1, NDST2, NDST3, NDUFA10, NDUFA11, NDUFA12, NDUFA13, NDUFA2, NDUFA3, NDUFA5, NDUFA6, NDUFA7, NDUFA8, NDUFA9, NDUFAB1, NDUFAF1, NDUFAF2, NDUFAF3, NDUFAF4, NDUFAF6, NDUFAF7, NDUFAF8,
NDUFB1, NDUFB10, NDUFB11, NDUFB2, NDUFB3, NDUFB5, NDUFB6, NDUFB7, NDUFB8, NDUFB9, NDUFC1, NDUFC2, NDUFC2-KCTD14, NDUFS1, NDUFS2, NDUFS3, NDUFS6, NDUFS7, NDUFS8, NDUFV1, NDUFV2, NDUFV3, NEBL, NECAB3, NECAP1,
NECAP2, NECTIN2, NECTIN3, NECTIN4, NEDD1, NEDD4, NEDD4L, NEDD8, NEDD8-MDP1, NEDD9, NEFL, NEFM, NEGR1, NEIL1, NEK10, NEK11, NEK2, NEK3, NEK4, NEK6, NEK7, NEK8, NEK9, NELFA, NELFB,
NELFCD, NELFE, NELL1, NELL2, NEMF, NEMP1, NEMP2, NENF, NEO1, NET1, NETO1, NETO2, NEU1, NEU4, NEURL1, NEURL1B, NEURL2, NEURL3, NEURL4, NEUROD2, NEUROD4, NEUROG2, NEUROG3, NEXMIF, NF1,
NFASC, NFAT5, NFATC1, NFATC2, NFATC3, NFATC4, NFE2, NFE2L1, NFE2L2, NFE2L3, NFIA, NFIB, NFIC, NFIL3, NFIX, NFKB2, NFKBIA, NFKBIB, NFKBID, NFKBIE, NFKBIL1, NFKBIZ, NFRKB, NFS1, NFU1,
NFX1, NFYA, NFYB, NFYC, NGDN, NGEF, NGF, NGFR, NGLY1, NGRN, NHEJ1, NHERF1, NHERF2, NHLRC1, NHLRC2, NHLRC3, NHSL1, NHSL2, NIBAN1, NIBAN2, NIBAN3, NICN1, NICOL1, NID1, NID2,
NIF3L1, NIFK, NIM1K, NIN, NIPA1, NIPAL1, NIPAL2, NIPAL3, NIPAL4, NIPBL, NIPSNAP2, NIPSNAP3B, NIT1, NIT2, NKAIN1, NKAIN2, NKAIN4, NKAP, NKAPD1, NKAPL, NKD2, NKIRAS1, NKIRAS2, NKRF, NKTR,
NKX2-1, NKX2-5, NKX2-8, NKX3-2, NKX6-2, NLE1, NLGN1, NLK, NLN, NLRC3, NLRC5, NLRP1, NLRP14, NLRP3, NLRX1, NMD3, NME1, NME2, NME3, NME4, NME5, NME6, NME7, NME8, NME9,
NMNAT1, NMNAT3, NMRAL1, NMRK1, NMT1, NMT2, NMU, NMUR1, NMUR2, NNT, NOA1, NOB1, NOC2L, NOC3L, NOC4L, NOD1, NODAL, NOG, NOL10, NOL11, NOL12, NOL3, NOL4, NOL4L, NOL6,
NOL7, NOL8, NOL9, NOLC1, NOM1, NONO, NOP10, NOP14, NOP16, NOP2, NOP53, NOP56, NOP58, NOP9, NOS1, NOS1AP, NOS3, NOSIP, NOSTRIN, NOTCH1, NOTCH2, NOTCH2NLA, NOTCH3, NOTCH4, NOTUM,
NOVA1, NOX4, NOX5, NOXA1, NOXRED1, NPAP1, NPAS2, NPAS3, NPAT, NPC1, NPC2, NPDC1, NPEPL1, NPFFR1, NPHP1, NPHP3, NPHP4, NPHS1, NPHS2, NPIPB15, NPIPB2, NPL, NPLOC4, NPM1, NPM2,
NPM3, NPPA, NPPB, NPPC, NPR1, NPR2, NPR3, NPRL3, NPSR1, NPTN, NPTX1, NPY, NPY1R, NQO1, NQO2, NR0B1, NR1D2, NR1H2, NR1H3, NR1I2, NR1I3, NR2C1, NR2C2, NR2C2AP, NR2E1,
NR2E3, NR2F1, NR2F2, NR2F6, NR3C1, NR3C2, NR4A1, NR4A2, NR4A3, NR5A2, NRBF2, NRBP1, NRBP2, NRCAM, NRDC, NRDE2, NREP, NRF1, NRG1, NRG2, NRG3, NRG4, NRGN, NRIP1, NRN1,
NRN1L, NRP1, NRP2, NRSN1, NRSN2, NRXN1, NRXN2, NRXN3, NSA2, NSD1, NSD2, NSD3, NSDHL, NSFL1C, NSG1, NSG2, NSL1, NSMAF, NSMCE1, NSMCE2, NSMCE3, NSMCE4A, NSMF, NSRP1, NSUN2,
NSUN3, NSUN4, NSUN6, NSUN7, NT5C, NT5C2, NT5C3A, NT5DC1, NT5DC2, NT5DC3, NT5DC4, NT5E, NTAN1, NTAQ1, NTF3, NTHL1, NTM, NTMT1, NTMT2, NTN1, NTN4, NTNG1, NTNG2, NTPCR, NTRK1,
NTRK2, NTRK3, NTSR1, NTSR2, NUAK1, NUB1, NUBP1, NUBPL, NUCB1, NUCB2, NUCKS1, NUCLEOLIN, NUDC, NUDCD1, NUDCD2, NUDCD3, NUDT11, NUDT15, NUDT17, NUDT18, NUDT19, NUDT2, NUDT21, NUDT22, NUDT3,
NUDT4, NUDT4B, NUDT5, NUDT8, NUF2, NUFIP1, NUFIP2, NUMA1, NUMB, NUMBL, NUP107, NUP133, NUP153, NUP155, NUP188, NUP205, NUP210, NUP210L, NUP214, NUP35, NUP37, NUP42, NUP43, NUP50, NUP54,
NUP58, NUP62, NUP62CL, NUP85, NUP88, NUP93, NUP98, NUPR2, NUS1, NUSAP1, NUTM1, NVL, NWD2, NXF1, NXN, NXNL2, NXPE3, NXPH2, NXPH4, NXT1, NXT2, NYAP1, NYNRIN, OAF, OARD1,
OAS1, OAS2, OASL, OAT, OAZ1, OAZ2, OAZ3, OBI1, OBP2A, OBSCN, OBSCN-AS1, OBSL1, OC90, OCC1, OCIAD1, OCLN, OCM2, ODAD2, ODAD3, ODAD4, ODC1, ODF2, ODF2L, ODF4, ODR4,
OFD1, OGA, OGDH, OGDHL, OGFOD2, OGFOD3, OGFR, OGFRL1, OGG1, OGT, OIP5, OLA1, OLAH, OLFM1, OLFM2, OLFM3, OLFML2B, OLFML3, OLIG1, OLIG3, OMA1, OMG, ONECUT1, ONECUT2, OOSP4B,
OPA1, OPA3, OPALIN, OPCML, OPLAH, OPN1SW, OPN3, OPN4, OPN5, OPRD1, OPRK1, OPRL1, OPTN, OR10A3, OR10AD1, OR10G7, OR13C3, OR1J1, OR1J2, OR1J4, OR2H1, OR2K2, OR2L8, OR3A1, OR4C3,
OR4N2, OR51Q1, OR52R1, OR56A5, OR5A1, OR5H15, OR5T1, OR6C1, OR8S1, ORAI2, ORAI3, ORC2, ORC3, ORC4, ORC5, ORC6, ORMDL1, ORMDL2, ORMDL3, OS9, OSBP2, OSBPL10, OSBPL11, OSBPL1A, OSBPL2,
OSBPL3, OSBPL5, OSBPL6, OSBPL7, OSBPL8, OSBPL9, OSCP1, OSER1, OSGEP, OSGEPL1, OSGIN1, OSGIN2, OSMR, OSR2, OSTF1, OSTM1, OTOA, OTOG, OTOP2, OTP, OTUB1, OTUB2, OTUD1, OTUD4, OTUD5,
OTUD6B, OTUD7A, OTUD7B, OTULIN, OTULINL, OTX1, OVCA2, OVCH1, OVGP1, OVOL1, OVOL2, OXA1L, OXCT1, OXLD1, OXNAD1, OXR1, OXSM, OXSR1, OXTR, P2RX1, P2RX3, P2RX4, P2RX5, P2RX6, P2RY1,
P2RY11, P2RY6, P3H2, P3H3, P3H4, P3R3URF, P3R3URF-PIK3R3, P4HA1, P4HA2, P4HA3, P4HB, P4HTM, PA2G4, PAAF1, PAAT, PABIR1, PABIR2, PABIR3, PABPC1, PABPC1L, PABPC4, PABPN1, PACC1, PACRG, PACRGL,
PACS1, PACS2, PACSIN1, PACSIN2, PACSIN3, PADI4, PAF1, PAFAH1B2, PAFAH2, PAG1, PAGE3, PAH, PAIP1, PAIP2, PAK1, PAK1IP1, PAK2, PAK3, PAK4, PAK6, PALB2, PALD1, PALM, PALM2AKAP2, PALM3,
PALS1, PALS2, PAM, PAMR1, PAN2, PANK1, PANK2, PANK3, PANK4, PANO1, PAOX, PAPLN, PAPOLA, PAPOLB, PAPOLG, PAPPA, PAPPA2, PAPSS2, PAQR3, PAQR5, PAQR7, PAQR8, PAQR9, PARD3B, PARD6A,
PARG, PARK7, PARL, PARN, PARP1, PARP10, PARP12, PARP15, PARP16, PARP2, PARP4, PARP6, PARP8, PARP9, PARPBP, PARS2, PARVA, PASK, PATE4, PATL1, PATL2, PAWR, PAX2, PAX5, PAX6,
PAX8, PAX9, PAXBP1, PAXIP1, PAXX, PBK, PBLD, PBRM1, PBX1, PBX2, PBX3, PBX4, PBXIP1, PC, PCARE, PCBD2, PCBP1, PCBP2, PCBP3, PCBP4, PCCB, PCDH1, PCDH15, PCDH18, PCDH19,
PCDH7, PCDHA11, PCDHAC1, PCDHAC2, PCDHB2, PCDHB3, PCDHGA11, PCDHGA5, PCDHGA8, PCDHGC3, PCED1B, PCF11, PCGF1, PCGF2, PCGF3, PCGF5, PCGF6, PCID2, PCIF1, PCK2, PCLAF, PCLO, PCM1, PCMT1, PCMTD1,
PCMTD2, PCNA, PCNP, PCNT, PCNX1, PCNX2, PCNX3, PCNX4, PCOLCE2, PCSK1, PCSK1N, PCSK4, PCSK5, PCSK6, PCSK7, PCTP, PCYOX1, PCYOX1L, PCYT1A, PCYT2, PDAP1, PDCD1, PDCD10, PDCD11, PDCD2,
PDCD2L, PDCD4, PDCD5, PDCD6, PDCD6IP, PDCL2, PDCL3, PDE11A, PDE12, PDE1B, PDE2A, PDE3B, PDE4A, PDE4B, PDE4C, PDE4D, PDE4DIP, PDE6D, PDE7A, PDE8A, PDE8B, PDE9A, PDGFA, PDGFB, PDGFC,
PDGFD, PDGFRB, PDHA2, PDHB, PDIA3, PDIA4, PDIA5, PDIA6, PDIK1L, PDK1, PDK2, PDK3, PDK4, PDLIM1, PDLIM4, PDLIM5, PDLIM7, PDP1, PDP2, PDPN, PDPR, PDS5A, PDSS1, PDSS2, PDX1,
PDXDC1, PDXK, PDXP, PDZD2, PDZD7, PDZD8, PDZK1, PDZRN3, PEA15, PEAK1, PEAK3, PEBP4, PECR, PEDS1, PEDS1-UBE2V1, PEF1, PEG10, PELI1, PELI2, PELI3, PELO, PELP1, PEMT, PENK, PEPD,
PER1, PER2, PERM1, PERP, PES1, PET100, PEX1, PEX10, PEX11A, PEX11B, PEX11G, PEX12, PEX13, PEX14, PEX16, PEX19, PEX26, PEX3, PEX39, PEX5, PEX5L, PFAS, PFDN4, PFDN5, PFDN6,
PFKFB2, PFKFB3, PFKL, PFKM, PFKP, PFN1, PFN2, PFN4, PGA3, PGA5, PGAM1, PGAP1, PGAP2, PGAP4, PGAP6, PGBD1, PGBD2, PGBD3, PGBD4, PGBD5, PGC, PGCKA1, PGD, PGF, PGGHG,
PGGT1B, PGK1, PGLS, PGLYRP3, PGM1, PGM5, PGR, PGRMC1, PGRMC2, PGS1, PHACTR1, PHACTR2, PHAF1, PHAX, PHB1, PHB2, PHC1, PHC2, PHC3, PHF1, PHF10, PHF11, PHF12, PHF13, PHF19,
PHF20, PHF21A, PHF21B, PHF24, PHF3, PHF5A, PHF7, PHF8, PHGDH, PHIP, PHKB, PHKG2, PHLDA1, PHLDA2, PHLDA3, PHLDB1, PHLDB2, PHLDB3, PHLPP1, PHOSPHO2, PHOX2A, PHOX2B, PHPT1, PHRF1, PHTF1,
PHTF2, PHYH, PHYHIPL, PHYKPL, PI16, PI3, PI4K2B, PI4KA, PI4KB, PIAS1, PIAS3, PIAS4, PIBF1, PICALM, PICK1, PID1, PIDD1, PIERCE1, PIERCE2, PIEZO1, PIEZO2, PIF1, PIGA, PIGB, PIGBOS1,
PIGC, PIGG, PIGH, PIGK, PIGL, PIGM, PIGN, PIGO, PIGP, PIGQ, PIGS, PIGT, PIGU, PIGW, PIGX, PIGY, PIH1D1, PIH1D2, PIK3AP1, PIK3C2B, PIK3CB, PIK3CD, PIK3IP1, PIK3R1, PIK3R2,
PIK3R3, PIK3R4, PIK3R5, PIKFYVE, PILRA, PILRB, PIM1, PIM2, PIM3, PIMREG, PIN1, PIN4, PINLYP, PINX1, PIP4K2A, PIP4K2B, PIP4K2C, PIP4P1, PIP4P2, PIP5K1A, PIP5K1B, PIP5K1C, PIP5KL1, PIPOX, PISD,
PITHD1, PITPNA, PITPNB, PITPNC1, PITPNM1, PITPNM3, PITRM1, PITX1, PITX2, PITX3, PIWIL1, PIWIL2, PIWIL4, PJA2, PJVK, PKD1L1, PKD1L2, PKD2, PKD2L2, PKDCC, PKDREJ, PKHD1L1, PKIA, PKIB, PKIG,
PKM, PKMYT1, PKN1, PKN2, PKN3, PKNOX1, PKNOX2, PKP1, PKP3, PKP4, PLA1A, PLA2G4C, PLA2G4D, PLA2G5, PLA2G6, PLA2G7, PLAA, PLAAT1, PLAAT3, PLAAT5, PLAC8, PLAG1, PLAGL1, PLAT, PLAU,
PLAUR, PLB1, PLBD1, PLCB2, PLCB4, PLCD3, PLCE1, PLCG1, PLCG2, PLCH1, PLCH2, PLCL2, PLCXD2, PLCXD3, PLD1, PLD3, PLD5, PLEC, PLEK2, PLEKHA4, PLEKHA6, PLEKHA7, PLEKHA8, PLEKHB1, PLEKHF2,
PLEKHG1, PLEKHG2, PLEKHG3, PLEKHG4B, PLEKHG5, PLEKHG6, PLEKHG7, PLEKHH1, PLEKHH2, PLEKHH3, PLEKHM1, PLEKHM2, PLEKHM3, PLEKHN1, PLEKHO1, PLEKHO2, PLGRKT, PLIN3, PLIN5, PLK2, PLK3, PLK4, PLK5, PLOD2, PLOD3,
PLP1, PLPBP, PLPP1, PLPP2, PLPP3, PLPP4, PLPP5, PLPP6, PLPPR1, PLPPR5, PLS1, PLSCR1, PLSCR2, PLSCR3, PLSCR4, PLTP, PLXDC1, PLXNA2, PLXNA3, PLXNA4, PLXNB1, PLXNB2, PLXNB3, PLXNC1, PLXND1,
PM20D1, PM20D2, PMCH, PMEL, PMEPA1, PMF1, PMFBP1, PML, PMM2, PMP22, PMPCA, PMPCB, PMS1, PMS2, PNCK, PNKD, PNKP, PNLDC1, PNLIPRP1, PNMA1, PNMA3, PNMA5, PNMA6E, PNMA8A, PNMA8B,
PNMA8C, PNMT, PNN, PNO1, PNOC, PNP, PNPLA1, PNPLA6, PNPLA7, PNPLA8, PNPO, PNPT1, PNRC1, PNRC2, POC1B, POC1B-GALNT4, POC5, PODN, PODNL1, PODXL, PODXL2, POFUT1, POFUT2, POFUT3, POFUT4,
POGK, POGLUT3, POGZ, POLA2, POLB, POLD2, POLD3, POLDIP2, POLDIP3, POLE, POLE2, POLE3, POLE4, POLG, POLG2, POLH, POLI, POLK, POLL, POLM, POLN, POLQ, POLR1A, POLR1B, POLR1C,
POLR1D, POLR1E, POLR1F, POLR1G, POLR1H, POLR2A, POLR2B, POLR2C, POLR2F, POLR2G, POLR2H, POLR2I, POLR2J3, POLR2L, POLR2M, POLR3A, POLR3B, POLR3C, POLR3E, POLR3F, POLR3G, POLR3GL, POLR3H, POLRMT, POM121,
POM121C, POM121L2, POMGNT1, POMK, POMP, POMT1, POMT2, PON1, PON2, POP1, POP4, POP5, POP7, POPDC1, POPDC3, POR, PORCN, POT1, POTEC, POTEE, POTEH, POU2AF1, POU2AF3, POU2F1, POU2F2,
POU2F3, POU4F2, POU5F1, POU6F1, POU6F2, PP2D1, PPA1, PPA2, PPAN, PPARA, PPARD, PPARG, PPARGC1A, PPARGC1B, PPCDC, PPCS, PPDPFL, PPEF1, PPFIA1, PPFIA2, PPFIA3, PPFIA4, PPFIBP2, PPHLN1, PPIA,
PPIC, PPIE, PPIG, PPIH, PPIL1, PPIL2, PPIL3, PPIL6, PPIP5K2, PPL, PPM1A, PPM1B, PPM1D, PPM1E, PPM1F, PPM1G, PPM1H, PPM1J, PPM1K, PPM1L, PPM1N, PPME1, PPOX, PPP1CB, PPP1CC,
PPP1R10, PPP1R11, PPP1R12A, PPP1R12C, PPP1R13B, PPP1R13L, PPP1R14C, PPP1R16A, PPP1R16B, PPP1R17, PPP1R18, PPP1R1C, PPP1R2, PPP1R21, PPP1R27, PPP1R2C, PPP1R35, PPP1R36, PPP1R37, PPP1R3B, PPP1R3C, PPP1R3D, PPP1R3G, PPP1R42, PPP1R7,
PPP1R8, PPP1R9A, PPP1R9B, PPP2CA, PPP2CB, PPP2R1A, PPP2R1B, PPP2R2A, PPP2R2B, PPP2R2C, PPP2R2D, PPP2R3A, PPP2R3B, PPP2R3C, PPP2R5A, PPP2R5C, PPP2R5E, PPP3CA, PPP3CB, PPP3R1, PPP4C, PPP4R1, PPP4R2, PPP4R3A, PPP4R3B,
PPP4R4, PPP5C, PPP5D1P, PPP6C, PPP6R1, PPP6R2, PPP6R3, PPRC1, PPT1, PPT2, PPWD1, PQBP1, PRADC1, PRAF2, PRAG1, PRAM1, PRAME, PRAP1, PRC1, PRCC, PRCD, PRCP, PRDM1, PRDM10, PRDM11,
PRDM15, PRDM16, PRDM2, PRDM4, PRDM5, PRDM6, PRDM9, PRDX1, PRDX2, PRDX3, PRDX4, PRDX6, PREB, PRELID1, PRELID2, PRELID3A, PRELID3B, PREP, PREPL, PREX1, PREX2, PRH1, PRICKLE1, PRICKLE2, PRICKLE4,
PRIM1, PRIM2, PRKAA1, PRKAA2, PRKAB1, PRKAB2, PRKACA, PRKAG1, PRKAG2, PRKAR1A, PRKAR1B, PRKAR2A, PRKAR2B, PRKCA, PRKCE, PRKCG, PRKCH, PRKCI, PRKCQ, PRKCSH, PRKCZ, PRKD1, PRKD3, PRKDC, PRKG2,
PRKN, PRKRA, PRKRIP1, PRLH, PRLR, PRMT1, PRMT2, PRMT2IP, PRMT3, PRMT5, PRMT7, PROC, PROCA1, PROCR, PRODH2, PROK1, PROKR1, PROM1, PRORP, PROS1, PROSER1, PROSER2, PROSER3, PROX1, PROX2,
PRP4K, PRPF18, PRPF19, PRPF3, PRPF31, PRPF38A, PRPF39, PRPF4, PRPF40A, PRPF40B, PRPF6, PRPF8, PRPH, PRPSAP1, PRPSAP2, PRR12, PRR13, PRR14, PRR14L, PRR15, PRR16, PRR19, PRR22, PRR23A, PRR23E,
PRR27, PRR29, PRR3, PRR36, PRR4, PRR5, PRR5L, PRR7, PRRC1, PRRC2A, PRRC2B, PRRC2C, PRRG2, PRRG3, PRRT1, PRRT1B, PRRT2, PRRT4, PRRX1, PRRX2, PRSS16, PRSS22, PRSS23, PRSS27, PRSS3,
PRSS35, PRSS36, PRSS54, PRSS8, PRTFDC1, PRTG, PRTN3, PRUNE1, PRUNE2, PRX, PRXL2A, PRXL2B, PRXL2C, PSAP, PSAT1, PSD, PSD3, PSEN1, PSEN2, PSENEN, PSG11, PSG4, PSG5, PSG6, PSG7,
PSG9, PSIP1, PSKH1, PSMA1, PSMA2, PSMA3, PSMA4, PSMA5, PSMA6, PSMA7, PSMA8, PSMB1, PSMB10, PSMB3, PSMB4, PSMB5, PSMB6, PSMB7, PSMB8, PSMB9, PSMC1, PSMC2, PSMC3, PSMC3IP, PSMC5,
PSMC6, PSMD1, PSMD10, PSMD11, PSMD12, PSMD13, PSMD14, PSMD2, PSMD3, PSMD4, PSMD6, PSMD7, PSMD8, PSME2, PSME3, PSME3IP1, PSME4, PSMF1, PSMG1, PSMG2, PSMG3, PSMG4, PSORS1C1, PSPH, PSTK,
PSTPIP1, PTAR1, PTBP1, PTBP2, PTBP3, PTCD1, PTCD2, PTCD3, PTCH1, PTCH2, PTCHD1, PTCHD4, PTDSS1, PTEN, PTF1A, PTGDR, PTGDS, PTGER2, PTGER3, PTGER4, PTGES, PTGES2, PTGES3, PTGES3L, PTGFR,
PTGFRN, PTGR1, PTGR2, PTGR3, PTGS2, PTH2R, PTHLH, PTK2, PTK2B, PTK6, PTMA, PTMS, PTOV1, PTP4A1, PTP4A2, PTP4A3, PTPA, PTPDC1, PTPMT1, PTPN1, PTPN11, PTPN12, PTPN13, PTPN14, PTPN18,
PTPN2, PTPN20, PTPN21, PTPN22, PTPN4, PTPN6, PTPN7, PTPN9, PTPRB, PTPRD, PTPRE, PTPRF, PTPRJ, PTPRK, PTPRM, PTPRN, PTPRO, PTPRR, PTPRS, PTPRU, PTPRZ1, PTRH1, PTRH2, PTRHD1, PTS,
PTTG1, PTTG1IP, PUM1, PUM2, PUM3, PURA, PURB, PURG, PUS1, PUS10, PUS7, PUSL1, PVALB, PVALEF, PVRIG, PWP1, PWWP2A, PWWP3A, PXDC1, PXDN, PXDNL, PXK, PXMP2, PXMP4, PXN,
PXT1, PXYLP1, PYCARD, PYCR1, PYCR2, PYCR3, PYGL, PYGM, PYGO1, PYURF, PYY, PZP, QARS1, QKI, QNG1, QPCT, QPCTL, QRICH1, QSER1, QSOX1, QSOX2, QTGAL, QTMAN, QTRT1, QTRT2,
R3HCC1, R3HCC1L, R3HDM1, R3HDM2, R3HDM4, RAB11A, RAB11FIP1, RAB11FIP2, RAB11FIP3, RAB11FIP4, RAB11FIP5, RAB12, RAB13, RAB14, RAB18, RAB19, RAB23, RAB24, RAB27A, RAB27B, RAB28, RAB29, RAB2A, RAB2B, RAB30,
RAB31, RAB33A, RAB33B, RAB34, RAB35, RAB36, RAB37, RAB38, RAB3C, RAB3GAP2, RAB3IP, RAB40B, RAB40C, RAB41, RAB42, RAB43, RAB44, RAB4A, RAB4B, RAB5A, RAB5B, RAB5C, RAB6A, RAB6B, RAB7B,
RAB8B, RAB9A, RABAC1, RABEP1, RABEP2, RABEPK, RABGAP1, RABGAP1L, RABGEF1, RABGGTA, RABGGTB, RABIF, RABL2A, RABL2B, RABL3, RABL6, RAC1, RAC3, RACGAP1, RACK1, RAD1, RAD17, RAD21, RAD21L1, RAD23A,
RAD23B, RAD50, RAD51, RAD51AP1, RAD51AP2, RAD51B, RAD51C, RAD51D, RAD52, RAD54B, RAD9A, RAD9B, RADX, RAET1L, RAF1, RAG1, RAG2, RAI1, RAI14, RAI2, RALA, RALB, RALBP1, RALGAPA1, RALGAPB,
RALGDS, RALGPS1, RALGPS2, RALY, RALYL, RAMAC, RAMP1, RAN, RANBP1, RANBP10, RANBP17, RANBP2, RANBP3, RANBP6, RANBP9, RANGAP1, RANGRF, RAP1B, RAP1GAP, RAP1GAP2, RAP2A, RAP2B, RAPGEF1, RAPGEF2, RAPGEF3,
RAPGEF4, RAPGEF5, RAPGEF6, RAPGEFL1, RAPH1, RARA, RARG, RARS2, RASA1, RASAL1, RASAL2, RASAL3, RASD1, RASD2, RASGEF1B, RASGEF1C, RASGRF1, RASGRF2, RASGRP1, RASGRP2, RASGRP3, RASGRP4, RASL10B, RASL11A, RASSF10,
RASSF3, RASSF4, RASSF5, RASSF7, RASSF8, RB1CC1, RBBP4, RBBP5, RBBP6, RBBP7, RBBP8, RBBP8NL, RBBP9, RBCK1, RBFOX1, RBFOX3, RBIS, RBKS, RBL1, RBL2, RBM10, RBM11, RBM14, RBM15, RBM17,
RBM18, RBM19, RBM20, RBM22, RBM23, RBM24, RBM25, RBM26, RBM28, RBM3, RBM33, RBM39, RBM4, RBM42, RBM43, RBM44, RBM45, RBM46, RBM47, RBM48, RBM4B, RBM5, RBM6, RBM7, RBM8A,
RBMS1, RBMS2, RBMS3, RBMX, RBMXL1, RBP1, RBP2, RBP4, RBPJ, RBPMS, RBPMS2, RBSN, RC3H1, RC3H2, RCAN1, RCAN2, RCAN3, RCBTB1, RCBTB2, RCC1, RCC1L, RCC2, RCCD1, RCE1, RCHY1,
RCL1, RCN1, RCN2, RCOR1, RCOR2, RCOR3, RCVRN, RD3L, RDH10, RDH11, RDH12, RDH13, RDH14, RDH16, RDH5, RDH8, RDM1, RDX, REC114, RECK, RECQL4, RECQL5, REDIC1, REEP2, REEP3,
REEP5, REEP6, REG3G, REL, RELA, RELL1, RELL2, RELN, RELT, REM1, RENBP, REPIN1, REPS1, RER1, RERE, RERG, RESF1, RESP18, REST, RETREG1, RETREG2, REV1, REV3L, REX1BD, REXO1,
REXO2, REXO4, REXO5, RFC1, RFC2, RFC4, RFC5, RFESD, RFFL, RFK, RFLNA, RFNG, RFPL2, RFPL3, RFT1, RFTN1, RFX1, RFX2, RFX3, RFX4, RFX5, RFX6, RFX7, RFX8, RFXANK,
RGCC, RGL1, RGL2, RGMA, RGMB, RGP1, RGPD3, RGS1, RGS10, RGS12, RGS13, RGS14, RGS16, RGS17, RGS19, RGS2, RGS22, RGS3, RGS5, RGS6, RGS7, RGS9BP, RGSL1, RHBDD1, RHBDD2,
RHBDD3, RHBDF1, RHBDF2, RHBDL2, RHBDL3, RHBG, RHCE, RHEB, RHEX, RHNO1, RHOA, RHOBTB1, RHOBTB3, RHOC, RHOD, RHOF, RHOH, RHOJ, RHOT1, RHOT2, RHOU, RHPN1, RHPN2, RIBC1, RIBC2,
RIC1, RIC8A, RIC8B, RICTOR, RIDA, RIGI, RIIAD1, RILP, RILPL1, RILPL2, RIMBP2, RIMKLA, RIMOC1, RIMS1, RIMS2, RIMS3, RIMS4, RIN1, RIN2, RIN3, RING1, RINT1, RIOK1, RIOK2, RIOK3,
RIOX2, RIPK4, RIPOR2, RIPOR3, RIPPLY2, RIPPLY3, RIT1, RITA1, RLIG1, RLN3, RMC1, RMDN1, RMDN2, RMDN3, RMI1, RMI2, RMND1, RMND5A, RMND5B, RNASE1, RNASE11, RNASE12, RNASE2, RNASE4, RNASE6,
RNASE7, RNASE9, RNASEH1, RNASEH2B, RNASEH2C, RNASEK, RNASEK-C17orf49, RNASET2, RND2, RND3, RNF10, RNF111, RNF112, RNF114, RNF115, RNF121, RNF125, RNF126, RNF128, RNF13, RNF130, RNF135, RNF138, RNF139, RNF14,
RNF141, RNF144A, RNF144B, RNF145, RNF146, RNF149, RNF150, RNF151, RNF157, RNF166, RNF167, RNF170, RNF180, RNF181, RNF182, RNF183, RNF185, RNF187, RNF19A, RNF19B, RNF2, RNF20, RNF207, RNF208, RNF212,
RNF213, RNF216, RNF217, RNF220, RNF222, RNF224, RNF227, RNF25, RNF26, RNF32, RNF34, RNF38, RNF4, RNF40, RNF43, RNF44, RNF5, RNF6, RNF7, RNFT1, RNFT2, RNGTT, RNH1, RNLS, RNMT,
RNPEP, RNPEPL1, RNPS1, RO60, ROBO2, ROBO3, ROBO4, ROCK1, ROCK2, ROGDI, ROMO1, ROPN1L, ROR1, ROR2, RORA, RORB, RP1, RP2, RP9, RPA2, RPA3, RPAIN, RPAP1, RPAP2, RPAP3,
RPEL1, RPF1, RPF2, RPGR, RPGRIP1, RPGRIP1L, RPH3A, RPH3AL, RPIA, RPL10, RPL10A, RPL11, RPL12, RPL13, RPL13A, RPL14, RPL15, RPL17, RPL17-C18orf32, RPL18, RPL19, RPL22, RPL22L1, RPL23, RPL23A,
RPL24, RPL26, RPL26L1, RPL27, RPL27A, RPL28, RPL29, RPL3, RPL30, RPL31, RPL32, RPL34, RPL35, RPL35A, RPL36, RPL36AL, RPL37, RPL38, RPL39L, RPL3L, RPL4, RPL5, RPL6, RPL7, RPL7A,
RPL7L1, RPL8, RPL9, RPLP0, RPLP1, RPLP2, RPN1, RPN2, RPP25, RPP30, RPP38, RPP40, RPRD1A, RPRD1B, RPRD2, RPRM, RPS10, RPS10-NUDT3, RPS12, RPS13, RPS14, RPS15, RPS15A, RPS16, RPS17,
RPS18, RPS19, RPS19BP1, RPS2, RPS20, RPS21, RPS23, RPS24, RPS25, RPS26, RPS27, RPS27A, RPS27AP5, RPS27L, RPS28, RPS29, RPS3, RPS3A, RPS4X, RPS5, RPS6KA2, RPS6KA4, RPS6KA5, RPS6KA6, RPS6KB1,
RPS6KB2, RPS6KC1, RPS6KL1, RPS7, RPS8, RPS9, RPSA, RPTOR, RPUSD1, RPUSD2, RPUSD3, RPUSD4, RRAD, RRAGA, RRAGB, RRAGC, RRAGD, RRAS2, RRBP1, RREB1, RRM2, RRM2B, RRP1, RRP12, RRP15,
RRP1B, RRP36, RRP7A, RSAD1, RSAD2, RSBN1L, RSF1, RSKR, RSL1D1, RSL24D1, RSPH1, RSPH14, RSPH3, RSPH4A, RSPH6A, RSPH9, RSPO2, RSPO3, RSPRY1, RSRC1, RSRC2, RSRP1, RSU1, RTBDN, RTCB,
RTEL1, RTEL1-TNFRSF6B, RTF2, RTKN, RTKN2, RTL10, RTL5, RTL6, RTL9, RTN1, RTN4, RTN4IP1, RTN4RL1, RTN4RL2, RTP1, RTP3, RTP5, RTRAF, RTTN, RUBCN, RUBCNL, RUFY1, RUFY2, RUFY3, RUNDC1,
RUNDC3A, RUNDC3B, RUNX1, RUNX1T1, RUNX2, RUSC1, RUSC2, RUVBL1, RUVBL2, RWDD1, RWDD3, RXFP3, RXFP4, RXRB, RXRG, RXYLT1, RYK, RYR1, RYR2, RYR3, S100A1, S100A10, S100A11, S100A12, S100A13,
S100A14, S100A16, S100A2, S100A3, S100A4, S100A6, S100A8, S100A9, S100B, S100P, S100PBP, S100Z, S1PR1, S1PR2, S1PR3, SAA2, SAA2-SAA4, SAAL1, SACK1A, SACK1B, SACK1C, SACK1D, SACK1E, SACK1G, SACK1H,
SACM1L, SACS, SAE1, SAFB, SAFB2, SAG, SALL1, SALL3, SAMD10, SAMD11, SAMD12, SAMD13, SAMD14, SAMD15, SAMD3, SAMD4A, SAMD4B, SAMD5, SAMM50, SAMSN1, SAMTOR, SANBR, SAP130, SAP18, SAP30BP,
SAP30L, SAPCD1, SAPCD2, SAR1A, SAR1B, SARAF, SARDH, SARM1, SARNP, SARS2, SART1, SART3, SASH1, SAT2, SATB1, SATB2, SATL1, SAV1, SAXO1, SAXO2, SAXO4, SAXO5, SAXO6, SAYSD1, SBDS,
SBF1, SBK1, SBNO1, SC5D, SCAF11, SCAF4, SCAF8, SCAI, SCAMP1, SCAMP2, SCAMP3, SCAMP4, SCAMP5, SCAND1, SCAND3, SCAP, SCAPER, SCARB2, SCARF2, SCCPDH, SCD5, SCFD1, SCFD2, SCG2, SCG3,
SCG5, SCGB1A1, SCGB1C1, SCGB1D2, SCGB1D4, SCGB2B2, SCGN, SCHIP1, SCIN, SCLT1, SCLY, SCMH1, SCML2, SCML4, SCN1B, SCN8A, SCN9A, SCNM1, SCNN1A, SCNN1B, SCNN1G, SCO1, SCO2, SCOC, SCP2,
SCRIB, SCRN3, SCRT1, SCUBE2, SCYL1, SCYL2, SCYL3, SDAD1, SDC1, SDC2, SDC3, SDCBP, SDCBP2, SDCCAG8, SDE2, SDF2, SDF4, SDHA, SDHAF1, SDHAF3, SDHAF4, SDHC, SDHD, SDK1, SDK2,
SDR16C5, SDR39U1, SDR42E1, SDSL, SEC11A, SEC13, SEC14L1, SEC14L2, SEC14L5, SEC16A, SEC22B, SEC22C, SEC23A, SEC23B, SEC23IP, SEC24C, SEC24D, SEC31A, SEC31B, SEC61A1, SEC61A2, SEC61B, SEC61G, SEC63, SECISBP2,
SECISBP2L, SEH1L, SEL1L, SEL1L2, SEL1L3, SELENBP1, SELENOF, SELENOH, SELENOI, SELENOO, SELENOP, SELENOS, SELENOT, SELENOV, SELENOW, SELPLG, SEM1, SEMA3A, SEMA3C, SEMA3D, SEMA3E, SEMA4A, SEMA4B, SEMA4D, SEMA4F,
SEMA4G, SEMA5A, SEMA6A, SEMA6C, SEMA6D, SEMA7A, SENP1, SENP2, SENP3, SENP5, SENP6, SENP7, SENP8, SEPHS1, SEPSECS, SEPTIN1, SEPTIN10, SEPTIN11, SEPTIN12, SEPTIN2, SEPTIN4, SEPTIN5, SEPTIN7, SEPTIN8, SEPTIN9,
SERAC1, SERBP1, SERF2, SERGEF, SERHL2, SERINC4, SERINC5, SERP1, SERPINA1, SERPINA3, SERPINA4, SERPINA5, SERPINB1, SERPINB6, SERPINB8, SERPINB9, SERPIND1, SERPINE2, SERPINE3, SERPINF1, SERPINF2, SERPING1, SERPINH1, SERPINI1, SERTAD1,
SERTAD2, SERTAD3, SERTAD4, SESN1, SESN3, SESTD1, SET, SETBP1, SETD1A, SETD2, SETD3, SETD4, SETD5, SETD7, SETD9, SETDB1, SETMAR, SETX, SEZ6, SEZ6L2, SF1, SF3A1, SF3A3, SF3B1, SF3B2,
SF3B3, SF3B4, SF3B5, SF3B6, SFI1, SFMBT2, SFN, SFPQ, SFR1, SFRP1, SFRP2, SFRP4, SFSWAP, SFT2D1, SFT2D3, SFTA2, SFTA3, SFTPC, SFXN1, SFXN2, SFXN4, SFXN5, SGCA, SGCE, SGIP1,
SGK1, SGK2, SGK3, SGMS1, SGO2, SGPP1, SGPP2, SGSH, SGSM1, SGSM2, SGSM3, SGTA, SH2B1, SH2B2, SH2B3, SH2D2A, SH2D3A, SH2D3C, SH2D4A, SH2D5, SH2D6, SH2D7, SH3BGR, SH3BGRL2, SH3BGRL3,
SH3BP1, SH3BP2, SH3BP4, SH3BP5, SH3BP5L, SH3GL1, SH3GL2, SH3GL3, SH3GLB1, SH3KBP1, SH3PXD2A, SH3PXD2B, SH3RF2, SH3RF3, SH3TC1, SH3TC2, SH3YL1, SHANK1, SHANK2, SHANK3, SHARPIN, SHB, SHBG, SHC1, SHC2,
SHC3, SHC4, SHCBP1, SHCBP1L, SHE, SHF, SHFL, SHH, SHISAL2A, SHISAL2B, SHKBP1, SHLD2, SHLD3, SHMT1, SHMT2, SHOC1, SHOC2, SHOX, SHOX2, SHPK, SHQ1, SHROOM1, SHROOM3, SHTN1, SIAE

Transcription factor: BMI1 (BMI1 proto-oncogene, polycomb ring finger)
